negative regulation of chromosome condensation
Danio rerio, Gene Ontology annotations

Any process that stops, prevents or reduces the frequency, rate or extent of chromosome condensation.

Identifier: GO:1902340
Synonyms: down regulation of chromosome condensation; down regulation of eukaryotic chromosome condensation; down regulation of nuclear chromosome condensation; down-regulation of chromosome condensation; down-regulation of eukaryotic chromosome condensation; down-regulation of nuclear chromosome condensation
Parent terms: is a regulation of chromosome condensation; is a negative regulation of chromosome organization
Regulates: negatively regulates chromosome condensation
Aspect: biological process
Evidence codes: ISS sequence or structural similarity

Genes annotated directly (1):
- ctps1a (CTP synthase 1a): involved in, ISS
